rhizomelic chondrodysplasia punctate type 4
Danio rerio, Alliance of Genome Resources disease annotations

A rhizomelic chondrodysplasia punctate that has material basis in homozygous or compound heterozygous mutation in the FAR1 gene on chromosome 11p15, which is required for the conversion of fatty acyl-CoAs to fatty alcohols, causing reduction or complete loss of FAR1 activity result in peroxisomal FAR1 deficiency.

Identifier: DOID:0081243
Synonyms: FATTY ACYL-COA REDUCTASE 1 DEFICIENCY; Peroxisomal Fatty Acyl-CoA Reductase 1 Disorder; PFCRD
Parent terms: is a rhizomelic chondrodysplasia punctata; is a lipid metabolism disorder
Evidence codes: IEA electronic annotation

Associated genes (1):
- far1 (fatty acyl-CoA reductase 1): implicated via orthology, IEA based on FAR1 (Hsa)
